# cyp450

Organism: Homo sapiens
Source: Harmonizome dataset GeneRIF Biological Term Annotations
Set type: biological term
Association: gene-biological term associations from literature-supported statements describing functions of genes
Measurement: association by literature curation

Genes (7):
CYP1A1, GSTM1, VKORC1, ABCB1, GSTA1, CYP2C9, CYP2D6
